Organism: Drosophila melanogaster
Source: Alliance of Genome Resources disease annotations
Evidence codes: IEA electronic annotation

Associated genes (12):
- CG17633 (uncharacterized protein): implicated via orthology, IEA based on CPA6 (Hsa)
- CG18417 (uncharacterized protein): implicated via orthology, IEA based on CPA6 (Hsa)
- CG2915 (uncharacterized protein): implicated via orthology, IEA based on CPA6 (Hsa)
- CG3097 (uncharacterized protein): implicated via orthology, IEA based on CPA6 (Hsa)
- CG32379 (uncharacterized protein): implicated via orthology, IEA based on CPA6 (Hsa)
- CG4017 (uncharacterized protein): implicated via orthology, IEA based on CPA6 (Hsa)
- CG42264 (uncharacterized protein): implicated via orthology, IEA based on CPA6 (Hsa)
- CG4408 (uncharacterized protein): implicated via orthology, IEA based on CPA6 (Hsa)
- CG8539 (uncharacterized protein): implicated via orthology, IEA based on CPA6 (Hsa)
- CG8560 (uncharacterized protein): implicated via orthology, IEA based on CPA6 (Hsa)
- CG8562 (uncharacterized protein): implicated via orthology, IEA based on CPA6 (Hsa)
- CG8563 (uncharacterized protein): implicated via orthology, IEA based on CPA6 (Hsa)

Disease: familial temporal lobe epilepsy 5
A temporal lobe epilepsy that has material basis in heterozygous mutation in the CPA6 gene on chromosome 8q13.
Identifier: DOID:0060752
Synonyms: ETL5
Parent terms: is a autosomal dominant disease; is a autosomal recessive disease; is a temporal lobe epilepsy
